Set: IRE1
Species: Saccharomyces cerevisiae
Database: YeastEnrichr library PPI Hubs BioGRID 2018
Set type: interaction partners of the named gene

Genes (101):
- YML045W-A (gag protein)
- SLA1 (cytoskeletal protein-binding protein SLA1)
- RRP5 (Rrp5p)
- PHO23 (Pho23p)
- YPL150W (non-specific serine/threonine protein kinase)
- PUF3 (mRNA-binding protein PUF3)
- SEC2 (guanine nucleotide exchange factor SEC2)
- SSK1 (mitogen-activated protein kinase kinase kinase SSK1)
- YLR257W (uncharacterized protein)
- IRE1 (bifunctional endoribonuclease/protein kinase IRE1)
- HAC1 (transcription factor HAC1)
- NVJ2 (Nvj2p)
- MSB2 (Msb2p)
- CCW22 (pseudo)
- LAS17 (actin-binding protein LAS17)
- CRN1 (coronin)
- HEK2 (Hek2p)
- ISW1 (chromatin-remodeling ATPase ISW1)
- VPS27 (ESCRT-0 subunit protein VPS27)
- ARN2 (siderophore transporter)
- PTC2 (type 2C protein phosphatase PTC2)
- YDL186W (uncharacterized protein)
- ADD37 (Add37p)
- AZF1 (Azf1p)
- SEC63 (protein-transporting protein SEC63)
- KKQ8 (putative serine/threonine protein kinase KKQ8)
- HSP31 (glutathione-independent methylglyoxalase)
- PUF2 (Puf2p)
- TPO3 (spermine transporter)
- PTC1 (type 2C protein phosphatase PTC1)
- BDF2 (Bdf2p)
- CDC15 (serine/threonine protein kinase CDC15)
- CHS1 (chitin synthase CHS1)
- HEL2 (E3 ubiquitin-protein ligase HEL2)
- MLF3 (Mlf3p)
- SKP1 (SCF ubiquitin ligase subunit SKP1)
- ARB1 (ATP-binding cassette family ATPase ARB1)
- FPK1 (serine/threonine protein kinase FPK1)
- RTG3 (Rtg3p)
- YBR197C (uncharacterized protein)
- IRC8 (Irc8p)
- CUZ1 (Cuz1p)
- PRX1 (thioredoxin peroxidase PRX1)
- SIP5 (Sip5p)
- SNP1 (U1 snRNP complex subunit SNP1)
- TRM1 (tRNA (guanine26-N2)-dimethyltransferase)
- AIM11 (Aim11p)
- GCN5 (histone acetyltransferase GCN5)
- SPT20 (Spt20p)
- KAR2 (Hsp70 family ATPase KAR2)
- KRE28 (Kre28p)
- SRO7 (Rab GTPase-binding protein SRO7)
- VHS2 (Vhs2p)
- YPL257W-A (gag protein)
- PDS1 (securin)
- TBF1 (Tbf1p)
- YPR158C-C (gag protein)
- YLR410W-A (gag protein)
- YAP6 (Yap6p)
- MIC60 (Mic60p)
- YRR1 (Yrr1p)
- YDR034C-C (gag protein)
- GUS1 (glutamate--tRNA ligase GUS1)
- YPR137C-A (gag protein)
- XBP1 (Xbp1p)
- SSD1 (mRNA-binding translational repressor SSD1)
- SAS10 (rRNA-processing protein SAS10)
- YMR046C (gag protein)
- FRT2 (Frt2p)
- RVS167 (amphiphysin)
- VTS1 (Vts1p)
- ISA2 (Isa2p)
- AIM3 (Aim3p)
- YOL103W-A (gag protein)
- FPS1 (Fps1p)
- YNL284C-A (gag protein)
- VBA5 (basic amino acid transporter)
- SES1 (serine--tRNA ligase SES1)
- GLO3 (ADP-ribosylation factor GTPase-activating protein)
- DCR2 (phosphoprotein phosphatase)
- HFI1 (Hfi1p)
- ATG19 (Atg19p)
- PRC1 (carboxypeptidase C PRC1)
- GSR1 (Gsr1p)
- PRM10 (pheromone-regulated protein PRM10)
- LYS21 (homocitrate synthase LYS21)
- HAB1 (Hab1p)
- ADA2 (chromatin-binding transcription regulator ADA2)
- RET1 (DNA-directed RNA polymerase III core subunit RET1)
- BZZ1 (Bzz1p)
- HMG1 (hydroxymethylglutaryl-CoA reductase (NADPH) HMG1)
- HSP33 (glutathione-independent methylglyoxalase family protein)
- RNT1 (ribonuclease III)
- SGE1 (Sge1p)
- PAH1 (phosphatidate phosphatase PAH1)
- RGS2 (GTPase-activating protein RGS2)
- YNL054W-A (gag protein)
- AQR1 (Aqr1p)
- LFT1 (Lft1p)
- SQS1 (Sqs1p)
- CCR4 (CCR4-NOT core exoribonuclease subunit CCR4)
